Organism: Rattus norvegicus
Source: Reactome, Enrichment Map gene sets
Note: members projected from human orthologs

Genes (158):
Nsd1, Kdm4d, Setd1a, Ash2l, Chd3, Pax3, Smarcb1, Kdm6a, Setd1b, Smarcd1, Brwd1, H2bc12, Eed, Setdb1, Pbrm1, Actl6b, Ing5, Kdm2a, Jmjd6, Phf2, Padi3, Smyd2, Jade3, Coprs, Chd4,
Hdac2, Kdm5d, H2bc18, Kdm4b, Nfkb2, Nsd3, Kdm4c, Ncoa1, Dot1l, ENSRNOG00000062927, Setd3, Kdm2b, Rps2, Kdm5c, Rbbp7, H2aj, Hist1h2bq, Kat6a, Phf8, H2ac4, Ing4, AABR07029195.1, Mta1, Kmt5c, Kdm3a,
Suv39h2, Brpf1, Setd2, H3c15, Smarca4, Sap30l, Kansl1, Arid1b, Padi4, Kat8, Ehmt2, Ash1l, Rest, Mcrs1, Smarca2, Phf20, Smyd3, Hist1h2bc, Msl1, Ezh2, Prmt1, Wdr5, Smarcc2, Hat1, Prmt5,
Rela, Kansl3, H2ac10, Uty, Sap18, Jade1, Hcfc1, Smarcc1, Arid4b, Ogt, Padi6, Kdm4a, Smarce1, Kdm5a, Jade2, Rcor1, Arid1a, Padi1, Setd6, Prmt7, Hmg20b, Sap30, Kansl2, Ehmt1, Hdac1,
Gatad2b, Rbbp5, Kmt5b, Cdk4, Actl6a, Smarcd3, Kdm1b, Suz12, Atf7ip, Kmt2b, Phf21a, H2bc27, Brpf3, Nsd2, Kat6b, Kdm7a, Prdm9, Riox2, Kdm1a, Meaf6, Suv39h1, Brd1, Kat7, Ncoa2, Kmt5a,
Carm1, Kdm3b, Padi2, Dnmt3a, H2ac18, Suds3, Gatad2a, H2bc1, Atf2, Mta3, Arid4a, Kmt2c, Setd7, H2ac25, Mta2, Aebp2, Setdb2, Msl3, Kdm6b, Smarcd2, Wdr77, Kdm5b, H4c1, Brms1, Ccnd1,
Prdm16, Prmt3, Hist1h2bo, Kmt2a, Msl2, Mbd3, Arid5b, ENSRNOG00000066901

Pathway: Chromatin modifying enzymes
Identifier: 10185869
